Organism: Mus musculus
Source: DIANA-TarBase v9

Targets supported by HITS-CLIP (2):
- Ube2d3 (ubiquitin-conjugating enzyme E2D 3)
- Bcl11b (B cell leukemia/lymphoma 11B)

microRNA: mmu-miR-291a-5p
